Gene list: Asthenozoospermia
Species: Homo sapiens
Database: Harmonizome dataset DisGeNET Gene-Disease Associations
Description: loss or reduction of the mobility of the spermatozoa, frequently associated with infertility (Mammalian Phenotype Ontology, MP_0002675)
Link: https://www.disgenet.org/browser/0/1/0/C0403823
Set type: disease
Association: gene-disease associations curated from genetic association studies
Measurement: genetic association by data aggregation from genome-wide association and other genetic association studies

Genes (153):
RSPH1, DNAAF11, AK7, SPAG1, BSCL2, CFTR, AIMP2, A2M, CDSN, PPP3R2, CFAP298, CFAP69, HSPA2, PDZK1, VTN, GSTT1, DNAI1, SUN5, ARMC2, ODAD2, GFPT2, KHK, PRM2, PRM1, DNAAF6,
CATSPER2, RSPH3, RNF19A, DRC1, VDAC2, PATE1, MT-CO1, CRK, NDUFS3, ACHE, DNAAF1, RSPH4A, HSPA5, CCDC40, SEPTIN12, PRDX2, STK36, CFAP70, DNAI2, MCIDAS, CLU, HYDIN, TEKT4, DNAH11, CTCF,
GABPA, DNAH5, DAZ1, HIF1A, MAPK1, GALNTL5, TNF, SLC18A1, DNAH1, DRC4, GMNN, POLDIP2, DRC2, CDAN1, ODF2, DAZL, KLHL10, DNAAF19, PMFBP1, EPHX2, CFAP410, ZMYND10, DNAAF5, SOD1, DNAAF2,
TNFSF11, SMS, GAS2L2, NFE2L2, FAM50B, AHSA1, OFD1, PPP3CC, ODAD1, MT-CYB, TET1, SPAG16, LSM5, ODAD4, SPAG17, CFAP119, STRC, EMC10, CDC25B, GRAP2, TP53, EIF4G1, AKAP4, F11R, LEP,
MTHFR, LRRC56, CLCN3, MEST, ODF1, SEMG1, NDUFA13, ODAD3, CCDC9, GAPDH, PHB1, GPI, WDR20, DNAAF3, CABYR, DNAAF4, CATSPER1, CS, ATP2B4, CCNO, CASP3, CRISP2, MAOA, MFN2, SNRPN,
PLAU, HTR2A, NSUN7, RNASET2, BRDT, DNAJB13, NME8, RSPH9, ADCY10, LCT, AURKB, TEKT2, CFAP300, DNAL1, GBA2, ACE, ACTB, MAPK14, GARIN2, HNF1B, CCDC39, GNAS, AGT, RPGR, SLC26A8,
PEX10, FRK, DNAH17
